Organism: Homo sapiens
Source: Harmonizome dataset COMPARTMENTS Text-mining Protein Localization Evidence Scores
Set type: cellular component
Association: protein-cellular component associations from automated text-mining of biomedical literature
Measurement: association by text-mining

Genes (504):
EPB41 ANK1 SPTB SPTA1 SPTAN1 DMD SLC4A1 DNM2 CAST BSN GYPE ANK3 SPTBN1 ANK2 CALM3 CALM2 CALM1 GPX5 GPX4 GPX1 PLS1 DMTN EPB41L1 UTRN EZR
MSN SPTBN2 SOD2 EPB41L2 ADD2 RDX CAPZA1 CAT TPM1 SYNE1 CTBP2 ADD1 SPTBN4 CASP3 VCL SRC GYPC PLEK CAPN2 MACF1 SYN1 ACTN2 CSN1S1 NFASC PHF20
HSF4 TMOD1 EPB42 DNAH8 PFN2 MAP2 PFN4 DAG1 ERC1 PFN1 G6PD ACTN4 KALRN GSR CACNA1F UNC13A LIF MAP4 MARCKS ACTN1 SPTBN5 MAPT CTTN TUBA1A PCLO
ARHGEF17 GSN SLC4A3 ACTG1 AANAT CDC42 RIMS1 ADD3 TOB1 MCF2 WAS GAPDH ALB EPB41L3 TUBA1C RAC3 RAC1 CABP4 TTN GRIA1 CDK5 ANXA2 GSTA3 GSTA4 GSTA2
GSTA1 SYP CTBP1 SYNE3 DCTN1 NHERF1 AMPH NRCAM TMOD4 PDZD11 IQGAP1 MGAM DST SESTD1 IQSEC2 FMN1 RCVRN FLNA UBC RHAG ACHE OTOF ZNF224 ERC2 GRIA4
KLK4 YWHAB ACTB RPS27A STOM FN1 RIMS2 PPFIA3 POLR2I UBB MYO7A PSTPIP1 FYN GAS2 PLEKHG3 CALB1 ACTR2 HBE1 PTPN18 PPFIA1 CPLX3 CAMSAP1 TRPC4 PDLIM3 ZNF251
DSP EFHC2 INA PAM CAPNS1 ANTXR1 ARHGAP44 EPB41L4B AKT1 GNG13 ZNF333 MPP2 ELP1 TUBA3D TUBA3C FSCN1 IAPP FCHSD1 ACT AHNAK CRB1 MAP1B ARF6 POTEF KIF3A
CDH1 RHBG TRPM1 L1CAM POU3F4 FLOT2 MYLK NEXN PCDH15 PKLR NF2 CD248 TJP1 PRDX2 ARPC2 PLEKHH2 PTBP3 IPCEF1 NPTXR PRKAG1 KNCN PSORS1C2 VASP EMD FUS
MMP20 RETREG1 JUP ATP11A PXN INS CNOT8 GPR179 CD44 LDB3 SULT2B1 PLA2G1B MYO1C GRIN2B COPG1 ARPC3 DAND5 AMBN CHURC1 EVL HTRA3 ASMT LEFTY1 CPLX4 KANK1
PYM1 AMELX ITGA2 SGCA BCAM ARHGDIA PRX LMNA C6orf15 EPB41L5 PKM SORBS3 KCNA2 LIN7C FANCA ENAM ANXA1 GFAP PROZ TMOD3 MYH1 NGF CPAMD8 CALD1 MPO
HSPA4 GRIN2A MYO5A RAC2 SH3PXD2A ICAM4 COBL ELANE EFHC1 RHO TULP1 NUMA1 PYHIN1 MYADM ENO2 FTL AQP1 FTH1 FLNC UNC13B F2 DPYSL2 ARL14 GLDN SH3BP5
APOC2 CNTNAP1 PHF6 SLC1A6 LANCL1 NOS3 LDHD JMY PPL GUCA1B PKDCC CASP9 RGS11 FRMD3 PCDH19 SSH3 LEFTY2 CLASP1 IQSEC3 LIN52 VAV1 ARHGAP5 ANKRD26 EXOC1 FBLIM1
GCDH CAPN1 AMELY ARHGAP24 SCN1A NCKAP1L PSMD8 CADM1 THAP3 DECR1 PTPA SUPT16H CTNNB1 CHGA ARX LANCL2 BASP1 DNMBP ARVCF EPB41L4A SGCG FBXW7 RD3 HBB REG1B
CAMK2G ALDH5A1 ANXA6 MAGI2 DNAJC5 ALPG ALPL ALPP BOLL PIP5K1C SPIRE1 XK GEN1 ACKR1 EGFR ANLN GNAO1 FCHSD2 MCF2L KCNA1 GBP1 POTEI BAX TTLL9 SLC8A3
LYN SVIL SLC9A1 PKP4 WDR1 EIF2S1 WIPF1 RPS6KB2 MYO1H TRMT1 WNT8A TTLL1 TTL ANO5 SIVA1 KIF21A USP4 MAP7 DIAPH2 MAPRE1 ATN1 DCTN2 TXNL1 CEP135 VPS11
CNTLN KIF11 DIAPH3 CHL1 NDEL1 ARG2 IQSEC1 VEZF1 AGAP2 ECT2 ATM USP9X MAGEE1 RPS19BP1 GABRD GPR176 CABP2 HAND2 TUBB CCNA2 IMMP1L AVPR2 LRRC4 NIN SCN10A
CYCS PDP2 FEZF1 DNAAF10 SLC25A26 SNRNP40 TPX2 FEZF2 VSX2 GRM7 POU4F1 NYX CSF2RA SYNJ1 SRR NTNG2 GRM6 SEM1 OPLAH TUFT1 GGT1 CCNB1 GIN1 LNX1 MARCHF7
SLC17A7 HMGCL TH FBL XYLT1 CS BDNF PTS LIAS ARFGAP3 SSNA1 KIRREL2 NGEF PTBP1 RGN SPAG9 KRT36 PAFAH1B1 PAH SAG PLEK2 TRPC5 DBN1 LST1 LAMA2
FANCC EPHB3 S1PR4 CLDN14 TMEM53 CRP SLC25A22 MYO1B OAF SCN8A CLIC4 CLMN GAST MGAT4C FLOT1 FSCN3 SFTPA2 PAICS COX7B CDH2 ZFYVE1 RAI14 CAPN10 CD47 PCNT
GSTM2 WASL CD14 NHERF2 TENM2 EFNA5 TMOD2 EPHA4 HS3ST1 FSCN2 EVPL MPIG6B TJP2 EEF1A1P6 FBLL1 CASP8 SNN PTGS1 AIFM1 DBNL PLEKHG4 PLEC SLC4A10 MST1 ARR3
TSPAN2 CADM4 SLC25A16 NEFL

Gene list: cortical cytoskeleton
The portion of the cytoskeleton that lies just beneath the plasma membrane. (Gene Ontology, GO_0030863)
